specification of plant organ axis polarity
Arabidopsis thaliana, Gene Ontology annotations

The process in which the polarity of a plant organ axis is specified.

Identifier: GO:0090708
Parent terms: is a specification of axis polarity; part of plant organ morphogenesis
Aspect: biological process
Evidence codes: IBA biological aspect of ancestor; IEA electronic annotation; IMP mutant phenotype

Genes annotated directly (9):
- AT1G05577 (UPSTREAM OF FLC protein (DUF966)): involved in, IMP PMID:30737509; IEA
- AT2G28150 (UPSTREAM OF FLC protein (DUF966)): involved in, IMP PMID:30737509; IEA
- AT3G46110 (UPSTREAM OF FLC-like protein (DUF966)): involved in, IMP PMID:30737509; IEA
- AT5G10150 (UPSTREAM OF FLC protein (DUF966)): involved in, IMP PMID:30737509; IEA
- AT5G59790 (UPSTREAM OF FLC protein (DUF966)): involved in, IMP PMID:30737509; IEA
- ELO3 (radical SAM domain-containing protein / GCN5-related N-acetyltransferase (GNAT) family protein): involved in, IMP PMID:21700721
- ESR1 (Integrase-type DNA-binding superfamily protein): acts upstream of or within, IMP PMID:12615942 | involved in, IBA
- GSO1 (Leucine-rich repeat transmembrane protein kinase): involved in, IMP PMID:24123341; IEA
- GSO2 (Leucine-rich repeat transmembrane protein kinase): involved in, IMP PMID:24123341; IEA
